# telethonin binding

Organism: Homo sapiens
Source: Gene Ontology annotations
Aspect: molecular function
Evidence codes: IDA direct assay; IEA electronic annotation; IPI physical interaction; ISS sequence or structural similarity

Binding to telethonin, a protein found in the Z disc of striated muscle and which is a substrate of the titin kinase.

Genes annotated directly (5):
- BMP10 (bone morphogenetic protein 10): enables, IPI with TCAP PMID:17921333
- CSRP3 (cysteine and glycine rich protein 3): enables, IDA PMID:12507422; IPI with TCAP PMID:15582318; IEA
- KCNE1 (potassium voltage-gated channel subfamily E regulatory subunit 1): enables, IPI with TCAP PMID:11697903
- MYOZ2 (myozenin 2): enables, IPI with TCAP PMID:15582318
- TTN (titin): enables, IPI with TCAP PMID:11846417; IPI with TCAP PMID:15582318; ISS

Identifier: GO:0031433
Parent terms: is a cytoskeletal protein binding
